Highly expressed in Stromal cell prostate
Rattus norvegicus, miEAA, Cellular miRNAome Highly expressed mature

microRNAs (10):
rno-let-7c-5p, rno-let-7f-5p, rno-miR-100-5p, rno-miR-127-3p, rno-miR-143-3p, rno-miR-21-5p, rno-miR-22-3p, rno-miR-222-3p, rno-miR-27a-3p, rno-miR-99b-5p
